amino acid metabolic disorder
Homo sapiens, Harmonizome dataset DISEASES Curated Gene-Disease Association Evidence Scores

An inherited metabolic disorders which impair the synthesis and degradation of amino acids. (Human Disease Ontology, DOID_9252)

Set type: disease
Association: gene-disease associations by integrating evidence from manual literature curation
Measurement: association by literature curation

Genes (55):
AASS, AHCY, ALDH5A1, AMT, ARG1, ASL, ASS1, BCKDHA, BCKDHB, BTD, CBS, D2HGDH, DBT, ETFA, ETFB, ETFDH, FAH, GATM, GCDH, GCH1, GLDC, GNMT, HAL, HGD, HLCS,
HPD, IDH2, IVD, L2HGDH, MAT1A, MCCC1, MCCC2, MCEE, MMAA, MMAB, MMADHC, MMUT, MTHFR, MTR, MTRR, OTC, PAH, PCCA, PCCB, PHGDH, PTS, QDPR, SLC22A5, SLC25A1, SLC25A13,
SLC25A15, SLC3A1, SLC7A9, SUGCT, TAT
